anaphase-promoting complex-dependent catabolic process
Homo sapiens, Harmonizome dataset GO Biological Process Annotations 2025

Link: http://amigo.geneontology.org/amigo/term/GO:0031145
Set type: biological process
Association: gene-biological process associations from curated gene annotations
Measurement: association by literature curation

Genes (22):
- ANAPC7 (anaphase promoting complex subunit 7)
- CDC16 (cell division cycle 16)
- CDC20B (cell division cycle 20B)
- ANAPC5 (anaphase promoting complex subunit 5)
- CDC23 (cell division cycle 23)
- ANAPC1 (anaphase promoting complex subunit 1)
- CUL3 (cullin 3)
- FZR1 (fizzy and cell division cycle 20 related 1)
- CDC27 (cell division cycle 27)
- ANAPC2 (anaphase promoting complex subunit 2)
- CDC20 (cell division cycle 20)
- ANAPC4 (anaphase promoting complex subunit 4)
- ANAPC10 (anaphase promoting complex subunit 10)
- ANAPC15 (anaphase promoting complex subunit 15)
- ANAPC11 (anaphase promoting complex subunit 11)
- ANAPC13 (anaphase promoting complex subunit 13)
- UBE2S (ubiquitin conjugating enzyme E2 S)
- ANAPC16 (anaphase promoting complex subunit 16)
- CDC26 (cell division cycle 26)
- UBE2C (ubiquitin conjugating enzyme E2 C)
- FBXO31 (F-box protein 31)
- ECRG4 (ECRG4 augurin precursor)
